Gene set: PMC4640532-pone.0142570.s002.xlsx-down Unique DEG 1139-Unnamed 2
Species: Homo sapiens
Database: Enrichr library Rummagene signatures
Study: PMC4640532
Set type: gene sets mined from supplementary tables of open-access papers
Resource: https://rummagene.com/

Labelled down (1033):
AAAS AARS1 AATF ABCF2 ABCF2-H2BK1 ABHD17B ABI3 ABITRAM ACAT1 ACBD6 ACOT7 ACOT8 ACP1 ACSBG2 ACTB ACTG1 ACTL6A ADH5 ADRM1 AGFG1 AHSA1 AIFM1 AIMP1 AIMP2 AK1
AKAP8L ALDOC AMD1 ANAPC10 ANAPC16 ANKHD1 ANKHD1-EIF4EBP3 ANP32B ANP32E AP1AR AP2S1 APP APTX ARF6 ARFRP1 ARHGAP17 ARHGAP45 ARHGDIA ARIH1 ARL1 ARPC3 ARPC4 ARPC5 ASPM ATAD2
ATF4 ATG3 ATP5F1A ATP5F1B ATP5F1C ATP5F1D ATP5MC2 ATP5MK ATP5PB ATP5PD ATP5PF AURKA AVPR2 BATF BAZ1B BCAS2 BCCIP BCL2L1 BDH1 BIN2 BLM BLMH BLOC1S6 BORA BORCS8
BRD4 BRIX1 BTBD1 BUB3 BUD23 BUD31 BYSL C1QBP C4A C4B C4B_2 CACYBP CADM1 CALR CAPG CARS2 CBLL1 CBLL2 CBX3 CCDC12 CCDC177 CCDC28A CCDC43 CCDC51 CCDC59
CCDC86 CCND3 CCT2 CCT5 CCT6A CCT7 CCT8 CD79B CDC45 CDCA8 CDK10 CDK5RAP3 CDKAL1 CDKN3 CDT1 CEBPZ CENPF CENPI CENPO CENPT CEP20 CFAP251 CFAP36 CFD CFDP1
CHAF1A CHCHD10 CHCHD2 CHCHD2P9 CHCHD4 CHCHD6 CHD1L CHN1 CHRAC1 CHTF18 CHTF8 CHTOP CIAO2A CITED4 CKAP2 CKAP5 CKS1B CLPX CLSPN CLTA CMSS1 CNN2 CNOT11 CNTN2 CNTNAP1
COIL COMMD10 COMMD4 COMTD1 COPS4 COPS5 COPS7B COPS9 COQ7 CORO1C COTL1 COX16 COX17 COX4I1 COX6C COX7A2 COX7A2P2 COX7C COXFA4 CPAP CPOX CRCP CS CSK CSNK1G1
CSNK2A1 CSNK2A3 CSTF2 CTCF CTNNBL1 CWC15 CWC27 CYB561A3 CYB5A CYB5R3 CYBA DACT2 DAD1 DAP3 DAZAP1 DBNL DCAF7 DCPS DCTN3 DDX11 DDX11L8 DDX12P DDX19B DDX54 DEK
DENND5B DENR DEPDC1 DEPDC1B DERPC DHFR DHFR2 DIMT1 DIS3L2 DNA2 DNAJB11 DNAJC15 DNAJC17 DNAJC18 DNAJC7 DNAL4 DNPEP DNTTIP1 DNTTIP2 DOK1 DOK3 DONSON DPH2 DPY30 DPYS
DPYSL3 DSCC1 DSN1 DSTN DTD1 DTX1 DTYMK DYNC1LI1 DYNLT1 E2F4 EAF2 ECRG4 EED EEF1B2 EEF2 EGR4 EHBP1 EI24 EIF1 EIF1B EIF2A EIF2B1 EIF2B2 EIF2B3 EIF2B4
EIF2D EIF2S1 EIF3I EIF3J EIF3K EIF4A3 EIF4EBP1 ELF1 ELMO1 ELOC EMC3 EMC6 EMC8 EME1 EMG1 ENO1 ENTR1 ERCC6 ERG28 ESCO2 ESPL1 ETAA1 ETFA ETHE1 EVI2A
EXOSC1 EXOSC2 EXOSC3 EXOSC7 EZH2 FAF2 FAM162A FAM76B FANCC FANCE FANCG FARSA FASTKD2 FASTKD4 FH FIGNL1 FKBP1A FKBP1C FKBP3 FKBP8 FMNL1 FSBP FTSJ3 FUNDC1 GAPDH
GARNL3 GATAD2A GATD1 GCSH GDI2 GEMIN6 GFM1 GINS2 GLCCI1 GLIPR2 GLRX3 GLRX5 GNG2 GNG4 GNG5 GNG5B GNL3 GNPAT GOLGA7 GPALPP1 GPATCH4 GPI GPR157 GPR174 GPR18
GPR27 GPX1 GRAP GRAPL GRPEL1 GRSF1 GSDME GSTO1 GTF2A2 GTF2F2 GTF3A GTF3C6 GTPBP4 GTSE1 GUCA1A GUCA1ANB-GUCA1A GUK1 H2AZ1 H2AZ2 HARS1 HAT1 HAUS1 HCLS1 HDAC7 HDDC2
HDHD3 HIGD1A HLA-DMA HMBS HMGA1 HMGB1 HMGB3 HMGCR HMGN1 HNRNPA2B1 HNRNPAB HP1BP3 HSBP1 HSPA5 HSPA8 HTRA2 IFI35 IFT20 IGBP1 IGBP1C IGF2BP3 IK ILF2 ILK ILKAP
IMMT IMP4 ING2 INTS13 INTS9 IP6K2 IRAK1BP1 ITGA1 ITPA JAML JMJD6 JPT1 KARS1 KATNA1 KCNH1 KDM5B KDM8 KGD4 KIAA1143 KIF15 KIF18B KIF20A KIF24 KIFC1 KLHL17
KLRG2 KPNA2 KXD1 LAMTOR1 LAMTOR5 LAP3 LARP7 LBH LIMD2 LIMS1 LIPH LLPH LPXN LRPPRC LRR1 LRRC28 LSM1 LSM4 LSM5 LSM6 LSM7 LUC7L2 LYAR LYPLA1 MAD2L1
MAK16 MANF MAP2K2 MAP2K3 MAPK6 MAPRE1 MAPT MARCKSL1 MBD4 MCM2 MCPH1 MCTS1 MDH2 MDK MED18 MED19 MED28 MED30 MED4 MED6 MED7 MED9 MEF2A MEF2D METTL14
METTL25B METTL9 MFAP1 MFSD2A MGST3 MICOS13 MIEN1 MIF MIS12 MIX23 MLLT11 MMP11 MND1 MOB1A MOB3A MORC2 MPC1 MPC2 MPHOSPH8 MPI MPZ MRM2 MRM3 MRPL13 MRPL14
MRPL16 MRPL17 MRPL21 MRPL23 MRPL24 MRPL3 MRPL32 MRPL35 MRPL37 MRPL38 MRPL39 MRPL41 MRPL42 MRPL44 MRPL46 MRPL47 MRPL48 MRPL50 MRPL51 MRPL54 MRPL55 MRPL58 MRPL9 MRPS10 MRPS11
MRPS14 MRPS15 MRPS18A MRPS18C MRPS21 MRPS22 MRPS25 MRPS26 MRPS30 MRPS33 MRPS9 MRTO4 MSH2 MSH6 MSL1 MSTO1 MT-ND2 MT-ND3 MTFR1 MTHFD2 MTIF3 MTX2 MVD MVP MXD3
MYO18B MZT1 NAA20 NAA38 NAA40 NAIF1 NCAPG NCAPG2 NCAPH NCF2 NDC80 NDUFA1 NDUFA10 NDUFA12 NDUFA2 NDUFA5 NDUFA8 NDUFAB1 NDUFAF2 NDUFB1 NDUFB10 NDUFB3 NDUFB4 NDUFB5 NDUFB6
NDUFB8 NDUFB9 NDUFC2 NDUFC2-KCTD14 NDUFS2 NDUFS5 NDUFS6 NDUFS7 NDUFS8 NDUFV2 NEK2 NELFA NFU1 NHERF1 NHP2 NHSL2 NIF3L1 NIP7 NMB NME1-NME2 NME2 NME2P1 NMRK2 NMT1 NOC2L
NOL6 NOL7 NOL9 NOP16 NOP58 NPEPPS NPM1 NRBP1 NREP NRG4 NSA2 NSFL1C NTAQ1 NTPCR NUBP1 NUDCD3 NUF2 NUMA1 NUP35 NUP37 NUP58 NUP62CL NUP85 NUP88 NUP93
NUS1 NUSAP1 OAT ODC1 OLA1 ORC5 OSBP2 PAIP2 PAK1IP1 PALD1 PAM16 PARL PARPBP PARVG PATL2 PBDC1 PBK PBRM1 PCNP PCNT PDCD2 PDCD2L PDCD5 PDCL3 PDE6C
PDE6D PDHA1 PDIA3 PES1 PFDN1 PFDN2 PFDN4 PGAM1 PGAM4 PHB1 PHKG1 PHPT1 PIF1 PIGS PIM1 PIN4 PLK4 PMPCB POC1A POC5 POLA1 POLD2 POLDIP2 POLE2 POLE3
POLR1C POLR1D POLR2C POLR2D POLR2E POLR2F POLR2H POLR2I POLR2J POLR2J2 POLR2J3 POLR2K POP5 PPA1 PPA2 PPAT PPCS PPIA PPIB PPIL1 PPP1R7 PPP1R8 PPP2R5A PPP4R2 PPP6C
PRDX3 PRDX4 PRELID1 PRG4 PRIM2 PRKAG2 PRKRIP1 PRPF19 PRPF3 PRPF38A PRPF4 PRPF40A PRSS12 PSIP1 PSMA1 PSMA2 PSMA3 PSMA5 PSMA6 PSMB1 PSMB2 PSMB3 PSMB7 PSMC1 PSMC2
PSMC3 PSMD10 PSMD11 PSMD12 PSMD14 PSMD3 PSMD6 PSMD9 PSME3IP1 PSMG2 PSPC1 PSTK PTGES2 PTGR1 PTP4A2 PTPMT1 PTPN7 PTRH2 PWP1 PYGO2 PYM1 RAB44 RAB6A RAB6C RAB6D
RAB9B RABEPK RAC2 RACK1 RAD1 RAD18 RAD23A RAD51 RAD52 RAN RANGAP1 RAP1GDS1 RARS1 RASL11A RASSF2 RBBP4 RBKS RBM14 RBM14-RBM4 RBM15B RBM17 RBM22 RBM34 RBM7 RBX1
RCC1 RCHY1 RDH8 REC114 RELT RETSAT RFC5 RFX2 RHOG RMI2 RNF126 RNF157 RNPS1 RPA1 RPA2 RPF1 RPF2 RPL10A RPL10L RPL12 RPL13 RPL15 RPL19 RPL22 RPL22L1
RPL23 RPL23A RPL24 RPL27 RPL27A RPL29 RPL31 RPL32 RPL35A RPL36 RPL37A RPL37AP8 RPL38 RPL4 RPL6 RPL8 RPLP2 RPN2 RPP38 RPS10 RPS11 RPS12 RPS13 RPS15 RPS15A
RPS17 RPS2 RPS20 RPS21 RPS23 RPS24 RPS25 RPS26 RPS26P11 RPS29 RPS7 RPSA RPSA2 RRH RRM1 RRM2 RRP12 RRP15 RRP36 RRP7A RRP7BP RRP9 RSRC1 RUVBL1 RWDD1
SAMD11 SAMD13 SAMD15 SAP30 SAR1A SASH3 SCCPDH SCG5 SCN4A SDCBP2 SDHC SEC11A SEC13 SEC23B SEC61B SEC61G SELENOI SELENOM SELENOT SERBP1 SET SETSIP SF3A2 SF3A3 SF3B4
SF3B6 SFT2D1 SFXN2 SHC4 SHMT1 SIAH2 SIVA1 SLBP SLC16A1 SLC17A9 SLC25A17 SLC29A1 SLC39A9 SLC4A8 SLC4A9 SLU7 SMARCA5 SMC3 SMS SNAPC5 SNAPIN SNF8 SNIP1 SNRNP27 SNRNP35
SNRNP40 SNRPB2 SNRPC SNRPD3 SNX14 SOD1 SOD3 SPATA17 SPR SPTSSB SREBF2 SRF SRFBP1 SRM SRP72 SRP9 SSB SSBP1 SSBP3 SSRP1 SSU72 STMN1 STRADA STT3A STX8
SUMO2 SUMO3 SUPT4H1 SUPT5H SURF2 SYNC TACC1 TACC3 TAF12 TAF13 TAF3 TAF7 TALDO1 TAP1 TARDBP TBL1X TBL1Y TBL3 TBP TCP1 TDRD3 TFAM TFDP2 THAP7 THOC1
THOC3 THOC5 THOC7 THUMPD2 TIMM10 TIMM13 TIMM17A TIMM22 TIMM8A TIPE1 TK1 TK2 TMA16 TMED4 TMEM101 TMEM123 TMEM138 TMEM141 TMEM243 TMEM53 TMEM60 TMPRSS9 TNC TOMM22 TOPBP1
TPD52L2 TPI1 TPM3 TRA2B TRAPPC2L TRAPPC4 TRAPPC6B TRIM24 TRIM8 TRIP13 TRIP4 TRMT10A TRMT5 TRNT1 TSEN15 TSLIG3A TSLIG3B TSR1 TTC32 TTC4 TTLL5 TUBB TUBB2B TUBB4B TUBG1
TVP23A TXLNA TYMS TYW3 U2AF1 UBAP2L UBE2E1 UBE2I UBE2M UBE2N UBE2NL UBE2Q1 UBFD1 UBN1 UBQLN4 UCHL3 UCHL5 UCK2 UFD1 UFM1 UMPS UPF3B UQCR11 UQCRC2 UQCRH
UQCRHL URM1 UROD USP1 UTP11 UTP18 UTP23 UXS1 VAMP3 VAV1 VCP VCPKMT VDAC3 VPS72 VRK1 VXN WASF1 WBP11 WDR18 WDR5 WDR75 WDR83OS WEE1 WSB2 XRCC6
YARS1 YBX1 YRDC ZC3H15 ZNF326 ZNF367 ZNF704 ZNF706
